Organism: Homo sapiens
Source: ChEA3 tissue library, endocrine glands
Content: genes co-expressed with the factor in samples of this tissue

Co-expressed genes (300):
CCNB3P1, DMC1, TSLIG3C, OR51E2, P2RX4, C12orf60, AC006335.11, CYP4F8, C4orf36, PTCHD1, GSDMA, LIPT1, TMEM213, AMER3, GNRHR2, XKR9, TCEANC2, BOLA3, NIM1K, RP11-58E21.1, FAM221B, KCNB1, FAM227A, PRND, PLA2G2D,
RP11-586D19.1, ACTR3B, TMEM150B, GTF2IRD2, NDUFS2, TBCB, RP11-515E23.1, MRPS17P1, CATSPERG, LCTL, SH2D1B, TAF8, MMACHC, VSIG1, LILRA5, CRTAM, GPR157, NICOL1, HARBI1, COA8, CD3G, SPIB, PEAK3, SPAG8, CCDC74BP1,
NANOG, NLRP12, C2orf68, POU2AF1, RP11-339B9.1, KCNG4, OR7D2, SLC7A13, NPM1P34, SERPINA10, ZNF527, LRRC74B, RP11-665C16.9, CHST5, RP1-217P22.2, RP11-597D13.7, AC004158.1, FRMPD1, SLC25A16, ZNF101, MATK, CTRL, LRMDA, PSME2P2, FUT2,
AL023806.1, TRIM73, U2AF1L4, DMWD, ANKLE1, RPL37P2, RP11-544A12.5, ETFBKMT, ZNF554, CSTL1, FBXO27, FAM76A, PTGES3L, IL40, ALDH16A1, FLT3LG, RPS6KA5, ZNF141, FAM131A, MCOLN2, IGDCC3, RP1-296G17.3, DBR1, CD33, RPSAP36,
AC111200.2, KIF6, RP11-815N9.2, TAMM41, ANKRD16, SEPTIN14, SLC26A8, PNLIPP1, MTCYBP18, UPB1, GTSF1, LDHBP1, NLGN4Y, AL353898.1, TCF21, SGK3, RPLP0P2, FBXO48, RP11-324H7.1, HSD17B13, MTCO1P22, MYO15A, RNF222, ZNF490, GIPR,
RP11-669B18.1, ELOC, RPL5P8, PRR3, ABCA17P, CTD-2290C23.1, TMSB4XP4, CTD-2568A17.1, OPRD1, PTGIR, CHIAP2, ZNF548, OLA1P3, CTC-539A10.7, C10orf67, FDXACB1, SLC36A2, SFR1, ZNF225, TERB1, ZNF506, EIF5AL1, ANXA13, RP11-378G13.2, PTCD1,
PCDH11Y, FTH1P4, ZNF382, CEP126, SEM1, CEP76, MASP2, SNRPB2, RP11-111M22.2, RP11-75L1.2, USP9YP3, KCNJ14, RP11-531F16.3, PABIR3, FTLP5, RPS26P31, RP11-889L3.1, RP11-473P24.2, TRMT10C, SAG, HSP90AB2P, ACP7, OLA1P2, CHCHD2P9, FTLP3,
SLC27A5, PDE6A, RPL39L, RPL3P12, SPACA9, THRB, PCLAF, AP4S1, CNDP1, FBXW10, COA6, SPAG16, SLC7A14, SPP2, FAM234B, SPATA2P1, AC009299.4, TTYH1, APOC1P1, LGALS9C, GABPB2, ZNF738, RP11-58K22.2, USP29, SNRPD1,
ATXN2, PSMG4, CLEC7A, DNAJC18, CINP, EXD1, GPR141, CTD-2521M24.4, GLUD2, BRMS1, BRDT, AC092610.12, PHACTR1, FCRL2, CD28, HSCB, RPL15P2, ATP5F1AP2, RP11-153M7.3, CCDC137, DCDC1, CMC2, MPLKIP, RP5-1000K24.2, ZNG1C,
RP11-208P4.1, RP11-104C4.6, AC011380.8, RBMXP2, HNRNPUP1, CPLX4, HRG, GPX1P2, SLC60A2P1, SLC35E3, FAAP24, TRIM31, NPFFR1, AC011530.4, RP11-718B12.1, RP11-157L3.11, RPS11P1, NYAP2, RP11-428O23.1, OR1N2, SUMO2P3, SPAG11B, DFFB, CH17-8C20.4, C1QC,
ABC7-42404400C24.1, NEGR1, RP11-542C16.2, TIMD4, RP11-229P13.2, PSMB3, ANKS4B, TMC7, RPL5P22, ZNF320, TZMP1, AIF1, MS4A6A, SAMD3, CLEC3A, GLYAT, LGI1, RP11-87C12.2, RP11-7D5.2, FTH1P8, GPX1, TIPIN, PTGR1, IGHVII-30-43, FTH1P3,
SMIM7, PHLDB3, NPM1P27, PHAX, GPX1P1, PRRG4, CHRDL2, HECW1, CHEK1, ULK2, RNF208, FABP3, RP11-34P1.1, PYHIN1, TSPAN10, TAF10, C3orf62, LMNTD1, TMEM239, POLR3K, TTC16, DACH2, ANKS1B, NGDN, ENPP6

Transcription factor: ZNF726 (zinc finger protein 726)
